Organism: Rattus norvegicus
Source: miEAA, miRWalk GO mature

microRNAs (7):
- rno-miR-30c-5p
- rno-miR-34a-5p
- rno-miR-132-3p
- rno-miR-222-3p
- rno-miR-221-3p
- rno-miR-133b-3p
- rno-miR-133a-3p

microRNA set: GO0010942 positive regulation of cell death
